Organism: Homo sapiens
Source: Rat Genome Database disease ontology annotations
Evidence codes: EXP inferred from experiment; IEP expression pattern; ISO sequence orthology

Genes annotated directly (11):
- ALDH1A2 (aldehyde dehydrogenase 1 family member A2): ISO PMID:22927819
- CD40 (CD40 molecule): treatment, ISO PMID:10623823
- CD86 (CD86 molecule): IEP PMID:17308795
- IHH (Indian hedgehog signaling molecule): IEP PMID:23121638
- IL13 (interleukin 13): treatment, ISO PMID:10903803
- MAP3K8 (mitogen-activated protein kinase kinase kinase 8): exacerbates, ISO PMID:27487182
- NOS2 (nitric oxide synthase 2): EXP from CTD PMID:9673227
- SOD1 (superoxide dismutase 1): EXP from CTD PMID:16564582
- TLR9 (toll like receptor 9): EXP from CTD PMID:19797157
- TREM1 (triggering receptor expressed on myeloid cells 1): ISO PMID:21332515
- TSLP (thymic stromal lymphopoietin): treatment, ISO PMID:22882457

Disease: Schistosomiasis Mansoni
Schistosomiasis caused by Schistosoma mansoni. It is endemic in Africa, the Middle East, South America, and the Caribbean and affects mainly the bowel, spleen, and liver.
Identifier: DOID:9002869
Synonyms: Schistosoma mansoni infection; Schistosoma mansoni infections; schistosoma mansoni infectious disease; SM1
Parent terms: is a intestinal schistosomiasis
